Organism: Homo sapiens
Source: Harmonizome dataset GWASdb SNP-Phenotype Associations
Set type: phenotype
Association: gene-phenotype associations by manual GWAS curation
Measurement: genetic association by data aggregation from genome-wide association and other genetic association studies

Genes (68):
NDST4, COL4A2, DAZAP1, ZFYVE28, CUBN, SLC9C2, PRKCH, CDK1, NOS1AP, OPA3, NALF1, ALOX5AP, UBL3, NLRP3, ATXN10, OBP2A, SLC39A8, WASHC5, OXR1, ELP4, HYCC1, RCAN3, ENOX1, PIAS4, CAMTA1,
PTPRM, CRBN, SPATA13, COX7B2, HHLA2, NUAK1, LRBA, PLEKHA1, RNF13, CLSTN2, DPYSL3, TAFA1, ABCA13, CDH8, LRPPRC, RAMP3, ADAMTS8, OTOF, CIMIP2C, CLPTM1, CNTNAP2, SGCZ, PSPH, CERS6, WWOX,
CACNA1D, CSE1L, DCDC2, MGMT, DRC8, PTPN22, RYR3, SEMA6D, MICAL2, ANXA10, PKHD1, IMMP2L, ZFP28, SLC30A8, DPYD, RNF182, LDLRAD4, DGKH

Gene set: language impairment
Link: http://jjwanglab.org/gwasdb/gwasdb2/gwasdb2/go_trait/HP:0002463
